GO term: intronic box C/D snoRNA processing
Species: Saccharomyces cerevisiae S288C
Database: Gene Ontology annotations
Description: Any process involved in the conversion of a primary box C/D type small nucleolar RNA (snoRNA) transcript that resides within, and is processed from, the intron of a pre-mRNA into a mature box C/D snoRNA.
Identifier: GO:0034965
Parent terms: is a intronic snoRNA processing; is a box C/D sno(s)RNA processing
Aspect: biological process
Evidence codes: IBA biological aspect of ancestor; IDA direct assay; IMP mutant phenotype

Genes annotated directly (10):
- POP3 (Pop3p): involved in, IDA PMID:18713869; IBA
- RPR1 (ncRNA): involved in, IDA PMID:18713869; IMP PMID:18713869
- POP8 (ribonuclease P): involved in, IDA PMID:18713869; IBA
- POP4 (RNase P/RNase MRP complex subunit): involved in, IDA PMID:18713869
- POP6 (ribonuclease P/MRP protein subunit POP6): involved in, IDA PMID:18713869
- POP7 (ribonuclease P/MRP protein subunit POP7): involved in, IDA PMID:18713869
- RPP1 (RNA-binding RNA processing protein RPP1): involved in, IDA PMID:18713869
- POP1 (ribonuclease P/MRP protein subunit POP1): involved in, IDA PMID:18713869
- POP5 (RNA-binding protein POP5): involved in, IDA PMID:18713869
- RPR2 (ribonuclease P protein subunit RPR2): involved in, IDA PMID:18713869
